GO0031642 negative regulation of myelination
Homo sapiens, miEAA, miRWalk GO mature

microRNAs (39):
hsa-miR-22-3p, hsa-miR-519a-3p, hsa-miR-221-3p, hsa-miR-222-3p, hsa-miR-21-5p, hsa-miR-19a-3p, hsa-miR-519c-3p, hsa-miR-17-5p, hsa-miR-216a-5p, hsa-miR-26b-5p, hsa-miR-29b-3p, hsa-miR-29a-3p, hsa-miR-144-3p, hsa-miR-26a-5p, hsa-miR-335-5p, hsa-miR-16-5p, hsa-miR-192-5p, hsa-miR-15a-5p, hsa-miR-23b-3p, hsa-miR-107, hsa-miR-15b-5p, hsa-miR-18a-5p, hsa-miR-19b-3p, hsa-miR-106b-5p, hsa-miR-217-5p,
hsa-miR-519d-3p, hsa-mir-106a, hsa-miR-409-3p, hsa-miR-494-3p, hsa-miR-215-5p, hsa-miR-141-3p, hsa-miR-93-5p, hsa-miR-23a-3p, hsa-miR-103a-3p, hsa-mir-106b, hsa-miR-193b-3p, hsa-miR-20a-5p, hsa-miR-214-3p, hsa-miR-181b-5p
